Organism: Homo sapiens
Source: Human Phenotype Ontology gene annotations

Genes with this phenotype in their diseases (13):
- HEPACAM (hepatic and glial cell adhesion molecule): Macrocephaly-intellectual disability-autism syndrome (ORPHA:210548, occasional)
- BRAF (B-Raf proto-oncogene, serine/threonine kinase): familial melanoma (OMIM:155600); cardiofaciocutaneous syndrome 1 (OMIM:115150, 4/17); LEOPARD syndrome 3 (OMIM:613707, 2/2); 1 more
- PIK3CA (phosphatidylinositol-4,5-bisphosphate 3-kinase catalytic subunit alpha): epidermal nevus (OMIM:162900)
- STK11 (serine/threonine kinase 11): familial melanoma (OMIM:155600)
- NRAS (NRAS proto-oncogene, GTPase): epidermal nevus (OMIM:162900)
- PCGF2 (polycomb group ring finger 2): turnpenny-fry syndrome (OMIM:618371)
- CDK4 (cyclin dependent kinase 4): melanoma, cutaneous malignant, susceptibility to, 3 (OMIM:609048)
- PTEN (phosphatase and tensin homolog): Macrocephaly-intellectual disability-autism syndrome (ORPHA:210548, occasional)
- MAP2K1 (mitogen-activated protein kinase kinase 1): cardiofaciocutaneous syndrome 1 (OMIM:115150, 4/17)
- HRAS (HRas proto-oncogene, GTPase): epidermal nevus (OMIM:162900)
- KRAS (KRas proto-oncogene, GTPase): cardiofaciocutaneous syndrome 1 (OMIM:115150, 4/17)
- MAP2K2 (mitogen-activated protein kinase kinase 2): cardiofaciocutaneous syndrome 1 (OMIM:115150, 4/17)
- FGFR3 (fibroblast growth factor receptor 3): epidermal nevus (OMIM:162900)

Phenotype: Numerous nevi
Identifier: HP:0001054
Synonyms: Multiple pigmented nevi; Numerous moles
Parent terms: is a Nevus
